Disease: pancytopenia
Species: Xenopus tropicalis
Database: Alliance of Genome Resources disease annotations
Description: An anemia that is characterized by a reduction in the number of red blood cells, white blood cells, and platelets.
Identifier: DOID:12450
Synonyms: pancytopenias
Parent terms: is a anemia; is a hematopoietic system disease
Child terms with annotated genes: Fanconi-like syndrome (2)
Evidence codes: IEA electronic annotation

Associated genes (3):
- dnase2 (deoxyribonuclease II, lysosomal): implicated via orthology, IEA based on DNASE2 (Hsa)
- fancc (FA complementation group C): implicated via orthology, IEA based on FANCC (Hsa)
- nudt15 (nudix hydrolase 15): implicated via orthology, IEA based on Nudt15 (Mmu)

Further genes annotated to more specific terms (2):
- slx1a (SLX1 homolog A, structure-specific endonuclease subunit)
- slx4 (SLX4 structure-specific endonuclease subunit)
